M15.89
Homo sapiens, BloodGen3 blood transcription modules

Module aggregate: A24
Method: co-expression across 16 blood transcriptome conditions

Genes (19):
- APOBEC3F (apolipoprotein B mRNA editing enzyme catalytic subunit 3F)
- ATP1B3 (ATPase Na+/K+ transporting subunit beta 3)
- BCCIP (BRCA2 and CDKN1A interacting protein)
- BORA (BORA aurora kinase A activator)
- CACYBP (calcyclin binding protein)
- CX3CR1 (C-X3-C motif chemokine receptor 1)
- DLD (dihydrolipoamide dehydrogenase)
- LOC388272
- LOC652864
- MGC40489
- PHF19 (PHD finger protein 19)
- PI4K2B (phosphatidylinositol 4-kinase type 2 beta)
- PRPF38A (pre-mRNA processing factor 38A)
- PSMG1 (proteasome assembly chaperone 1)
- RPE (ribulose-5-phosphate-3-epimerase)
- RPS24 (ribosomal protein S24)
- RPS7 (ribosomal protein S7)
- SNRPC (small nuclear ribonucleoprotein polypeptide C)
- VRK1 (VRK serine/threonine kinase 1)
